Organism: Homo sapiens
Source: Harmonizome dataset ChEA Transcription Factor Binding Site Profiles
Set type: transcription factor binding site profile
Association: gene-transcription factor binding site profile associations from low-throughput or high-throughput transcription factor functional studies
Measurement: association by data aggregation

Genes (242):
ABCA1, ADAT2, AEN, AIRIM, AJAP1, ALDH3B2, ALG2, ALKBH2, APCDD1, ARHGEF3, ARL13B, ATP6AP1L, AVEN, BCHE, BCL6, BCLAF3, BIRC3, BMP4, BRIP1, BYSL, C2orf42, CAPSL, CCT6A2P, CD244, CD27,
CD300A, CHI3L2, CHRNA3, CHST15, CPA4, CR2, CRK, CSRNP2, CX3CR1, CYFIP1, CYP27B1, CYTIP, DDB2, DDIAS, DDX10, DDX31, DENND2D, DET1, DGCR8, DIP2C, DNAJC25, DTX1, DUSP2, DUSP5, E2F6,
EARS2, EGR3, EN1, EPB41L5, ESF1, EXOC8, FAM120AOS, FAM177A1, FAM222B, FAS, FEM1C, FGR, FKRP, FOCAD, FRAT2, FUT4, GATC, GFOD1, GIMAP1, GIMAP2, GIMAP5, GIMAP6, GIMAP7, GRK5, GRPEL1,
GRWD1, HAPSTR1, HES1, HES4, HES5, IBA57, IFRD2, IGF1R, IL21R, IL7R, IPO4, IRS2, IRX5, JUN, KBTBD6, KCNK5, KICS2, KIF3A, KLHL21, KTI12, LARS2, LAX1, LOC90784, LRIG3, LRP8,
LYSMD3, MAFB, MAN1A1, MARS2, MEPCE, METTL1, MGC16142, MIR155HG, MLKL, MLYCD, MORC2-AS1, MRTO4, MSANTD2, MSANTD4, MYC, NAB1, NINJ1, NKIRAS1, NKX2-5, NLE1, NLGN4X, NOP14, NR1D2, NR3C1, NUBP1,
NUDT15, NUDT9P1, P2RX5, PAFAH2, PARS2, PCBP3, PCDH19, PCGF5, PDE10A, PER2, PEX12, PFKFB2, PHLDA3, PIGW, PLAGL2, PMEPA1, POLG2, POLR1A, POLR1C, POLR1G, POLR3D, POMT1, POP1, PPP1R15A, PPRC1,
PRKCA, PUDP, PUS1, PUS3, PUS7L, RFESD, RHNO1, RLIG1, RNF111, RNF144A, RPS27L, RRP15, RRS1, RUNX3, SALL3, SCN7A, SEMA7A, SENP8, SERPINE1, SESN1, SH2B2, SHQ1, SIRT1, SLC29A1, SNHG20,
SNHG3, SOWAHA, SPRYD4, SRFBP1, STRIP2, TAF1A, TASP1, TBCC, THNSL1, TIGD1, TLE3, TMEM158, TMEM181, TMTC3, TNF, TNFRSF10B, TNRC6B, TRIM39, TRMT2B, TUBB2A, TWNK, TYSND1, UTP14A, UTP25, WDR47,
YOD1, ZBED8, ZBTB6, ZBTB9, ZFP36, ZFP69, ZFP69B, ZFYVE21, ZMYND11, ZNF12, ZNF14, ZNF200, ZNF202, ZNF239, ZNF256, ZNF260, ZNF263, ZNF275, ZNF304, ZNF324, ZNF354B, ZNF383, ZNF416, ZNF426, ZNF436,
ZNF45, ZNF526, ZNF547, ZNF566, ZNF569, ZNF570, ZNF571, ZNF607, ZNF623, ZNF670, ZNF682, ZNF703, ZNF721, ZNF823, ZSCAN4, ZSWIM3, ZZZ3

Gene list: NOTCH1-21737748-TLL-HUMAN
Study: PMID:21737748
